centriole replication
Canis lupus familiaris, Gene Ontology annotations

The cell cycle process in which a daughter centriole is formed perpendicular to an existing centriole. An immature centriole contains a ninefold radially symmetric array of single microtubules; mature centrioles consist of a radial array of nine microtubule triplets, doublets, or singlets depending upon the species and cell type. Duplicated centrioles also become the ciliary basal body in cells that form cilia during G0.

Identifier: GO:0007099
Synonyms: centriole duplication
Parent terms: is a cell cycle process; is a centriole assembly; part of centrosome duplication
Child terms with annotated genes: centriole elongation (4)
Aspect: biological process
Evidence codes: IBA biological aspect of ancestor; IEA electronic annotation

Genes annotated directly (2):
- CNTROB (centrobin, centriole duplication and spindle assembly protein): involved in, IEA; IBA
- CCP110 (centriolar coiled-coil protein 110): involved in, IEA; IBA

Genes annotated directly: involved in, IBA; IEA (9):
- CCDC57 (coiled-coil domain containing 57)
- CDK5RAP2 (CDK5 regulatory subunit associated protein 2)
- CEP135 (centrosomal protein 135)
- CEP152 (centrosomal protein 152)
- CEP44 (centrosomal protein 44)
- DEUP1 (deuterosome assembly protein 1)
- RTTN (rotatin)
- SASS6 (SAS-6 centriolar assembly protein)
- WDR62 (WD repeat domain 62)

Genes annotated directly: involved in, IEA (8):
KIAA0753, CEP85, CEP63, CPAP, PLK4, CEP72, CEP295, CDK2

Genes annotated directly: involved in, IBA (4):
CETN1 CETN4 CETN2 A0A8I3NMZ8

Further genes annotated to more specific terms (3):
- WDR90 (WD repeat domain 90)
- C2CD3 (C2 domain containing 3 centriole elongation regulator)
- POC5 (POC5 centriolar protein)
